Organism: Bos taurus
Source: Gene Ontology annotations
Aspect: biological process
Evidence codes: IEA electronic annotation

Genes annotated directly (1):
- PHPT1 (phosphohistidine phosphatase 1): involved in, IEA

Further genes annotated to more specific terms (17):
ARHGEF6, ARHGEF7, CCDC88A, CYFIP1, DMTN, KIT, MYO9B, PARVB, PTPRO, RAC1, RHOD, S1PR1, SNX1, SNX2, SPEF1, WASF1, WHAMM

GO term: lamellipodium organization
A process that is carried out at the cellular level which results in the assembly, arrangement of constituent parts, or disassembly of a lamellipodium. A lamellipodium is a thin sheetlike process extended by the leading edge of a crawling fibroblast; contains a dense meshwork of actin filaments.
Identifier: GO:0097581
Parent terms: is a plasma membrane bounded cell projection organization
Child terms with annotated genes: lamellipodium assembly (13); lamellipodium morphogenesis (4)
